# MP_EXOPHTHALMOS

Organism: Mus musculus
Source: MSigDB 2026.2.Mm, Mammalian Phenotype Ontology

forward displacement, bulging, or protrusion of one or both eyeballs

Members (22):
- Abca5 (ATP-binding cassette, sub-family A member 5)
- Alkal2 (ALK and LTK ligand 2)
- Amotl2 (angiomotin-like 2)
- Cisd2 (CDGSH iron sulfur domain 2)
- Ddr2 (discoidin domain receptor family, member 2)
- Fgf9 (fibroblast growth factor 9)
- Fgfr2 (fibroblast growth factor receptor 2)
- Foxf2 (forkhead box F2)
- Gcn1 (GCN1 activator of EIF2AK4)
- Itgb1bp1 (integrin beta 1 binding protein 1)
- Lhfpl2 (lipoma HMGIC fusion partner-like 2)
- Lmna (lamin A)
- Map3k1 (mitogen-activated protein kinase kinase kinase 1)
- Mmp14 (matrix metallopeptidase 14 (membrane-inserted))
- Mthfr (methylenetetrahydrofolate reductase)
- Pdcd1 (programmed cell death 1)
- Sh3pxd2b (SH3 and PX domains 2B)
- Snrnp200 (small nuclear ribonucleoprotein 200 (U5))
- Tcof1 (treacle ribosome biogenesis factor 1)
- Tom1l2 (target of myb1-like 2 (chicken))
- Tpo (thyroid peroxidase)
- Zfp469 (zinc finger protein 469)

Exact source: MP:0002750
